# GPI-anchor transamidase activity

Organism: Bos taurus
Source: Gene Ontology annotations
Aspect: molecular function
Evidence codes: IBA biological aspect of ancestor; IEA electronic annotation; ISS sequence or structural similarity

Catalysis of the formation of the linkage between a protein and a glycosylphosphatidylinositol anchor. The reaction probably occurs by subjecting a peptide bond to nucleophilic attack by the amino group of ethanolamine-GPI, transferring the protein from a signal peptide to the GPI anchor.

Genes annotated directly (1):
- PIGK (phosphatidylinositol glycan anchor biosynthesis class K): enables, IEA; ISS; IBA

Identifier: GO:0003923
Parent terms: is a cysteine-type endopeptidase activity; is a transferase activity, transferring nitrogenous groups
